# primary neuron

Organism: Drosophila melanogaster
Source: FlyBase phenotype annotations (phenotypic class, or the anatomical structure affected)
Further genes annotated only to more specific terms: 1296

A neuron that is born during the embryonic phase of neurogenesis. These have functions in the larva (Lacin and Truman, 2016) and may be remodeled during metamorphosis to function during the adult stage (Veverytsa and Allan, 2013). In the larva, neurons of the same primary lineage have stereotyped cell body positions, with later-born primary neurons positioned further from the neuropil, and they share 1-2 fascicles by which they enter the neuropil (Mark et al., 2021).

Genes whose perturbation gives this phenotype (1):
- CycE (Cyclin E): CycE<hs.PR> (embryonic stage, increased number) PMID:35939521

Identifier: FBbt:00047097
Synonyms: embryonic neuron; primary lineage neuron
Parent terms: is a neuron
Child terms with annotated genes: dMP2 neuron (16); vMP2 neuron (15); larval abdominal lch5 neuron (20); neuron (1297); larval midline neuron (23); Notch OFF hemilineage primary neuron (58); Notch ON hemilineage primary neuron (41); adult prothoracic gland innervating neuron PG-LP (1); larval multidendritic neuron (161); NB1-1 lineage primary neuron (43); NB3-1 lineage primary neuron (26); NB3-3 lineage primary neuron (24); NB3-5 lineage primary neuron (1); NB4-2 lineage primary neuron (67); NB5-6 lineage primary neuron (52); NB6-4 lineage neuron (1); NB7-1 lineage primary neuron (24); NB7-3 lineage neuron (11); primary interneuron (148); primary motor neuron (127); immature primary neuron (3); dopaminergic PAL neuron (2); dopaminergic PPM3 neuron (4); larval neurosecretory cell of pars lateralis (1)
